Organism: Rattus norvegicus
Source: Rat Genome Database, Mammalian Phenotype annotations

Genes whose perturbation gives this phenotype (1):
- Plekha7 (pleckstrin homology domain containing A7): PMID:25136115

Phenotype: decreased systemic vascular resistance
reduction in the normal force opposing blood flow in the peripheral blood vessels
Identifier: MP:0004879
Synonyms: decreased SVR; reduced systemic vascular resistance
Parent terms: is a abnormal systemic vascular resistance
